PLSCR1 (phospholipid scramblase 1)
Homo sapiens, ChEA3 tissue library, urinary

Content: genes co-expressed with the factor in samples of this tissue

Co-expressed genes (300):
PARP9, IFI44, IFIT3, CMPK2, IFIH1, DDX60, IFIT2, HERC6, UBE2L6, STAT1, B2M, NMI, IFI44L, CTSO, RSAD2, DTX3L, PARP14, RTP4, SP110, RIGI, OAS3, OAS2, GBP3, TLR3, LITAF,
EIF2AK2, GBP1, LEPROT, OAS1, SCARB2, SNX10, PARP12, TAP1, INSIG2, SAMD9L, IRF9, EPSTI1, TLR1, ISG15, SPP1, SLC66A3, YPEL5, IFI6, TMEM248, PIK3CB, NT5C3A, BIRC3, PHF11, STAT3, DHX58,
PSMB8, TGOLN2, LAPTM4A, HLA-B, CTBS, ZNFX1, HERC5, IFITM3, TNFSF10, RNF13, CASP4, IFIT1, MX1, HPS3, REEP5, TXNIP, OSMR, CD58, BTN3A3, IGHV5-78, SLC35F5, UXS1, VCAM1, SLAMF8, GSAP,
EFR3A, FAM107B, TLR5, HLA-E, SP100, BATF2, TRIM69, PIK3AP1, HLA-A, SLC17A2, GUCA1C, MNDA, NFE2L2, AACSP1, STOM, MGLL, TRANK1, ELOVL7, C1S, TRIM14, IFI27, ITGB6, CCDC50, RNF149, BMS1P11,
SDC4, RP4-641G12.3, ARHGAP1, NMNAT1P3, APOL6, TGFA, ADAR, AK3P2, PDLIM5, TNS3, SHFL, TRIM5, MGAT4A, PPP1CB, TMEM9B, TRIM21, IFIT5, STAT2, C1R, AC018638.1, IFI16, NEURL3, PLSCR2, EPCAM, SPATS2L,
TLR6, CFH, ZC3HAV1, SLC34A2, IL15, TRAM1, ETV7, RALB, AIDA, PML, ITGB8, PGRMC2, EFCAB14, AFF1, ACVR1, AC067945.3, DDX60L, PPP4R3B, RBM47, CREBL2, OASL, DAZAP2, C1orf162, B3GNT2, ERAP1,
FAS, HLA-C, IL15RA, COBLL1, DSTN, RP4-718P11.1, CXCL10, USP18, TRAK2, IL7, ARRDC3, RBM43, SDCBP, TAPBP, STAM2, GNS, PSMB9, FNDC3B, ADAM9, ST6GAL1, CHMP3, ANO6, VOPP1, GLS, NPY1R,
TANK, ARL6IP5, TCIM, NAPEPLD, PTGER3, PDCL3P5, RTN4, GCA, TMEM51, STX12, ITGAV, ENAM, EGFR, PROM1, VMP1, AFTPH, OR52N4, PPP2R3A, IL13RA1, HSPB2-C11orf52, FCGR3A, IL5, ARHGAP29, STING1, GBP2,
SAMHD1, MYL12B, TMEM127, RP11-111H13.1, COQ10B, OSBPL3, RAB19, BLZF1, TMBIM4, ADPRH, ATP6V0E1, PFKFB3, ARFGAP3, TMEM167B, IRF2, IFI35, TMEM140, CLIC2, RHOQ, MTMR10, LTO1P1, CTSS, RP11-686D22.3, NR3C1, C5orf15,
SAMD9, ITM2B, RNF144B, IFITM1, MBP, CTSLP1, PTPN18, SERPINB1, LAMTOR3, BTC, HEXB, DRAM1, SLC30A1, CD59, NEK7, PPCS, RNLS, TRAV30, RP11-397E7.4, TRAM1L1, TMEM87B, SERP1, BTN3A1, CD164, PEX11B,
JRKL, CD74, ARFIP1, C4orf33, HIGD1A, NR1H4, ARLN, ALDH1A1, MCL1, ERCC5, SSR1, NTN4, VTCN1, DERA, LYSMD2, RNF213, CD68, SUSD4, ANXA4, HELZ2, NCOA7, ZBTB38, IRF7, FCGR2C, TMEM123,
MOB1B, UBXN4, JADE2, PEX2, TMED5, BIRC2, HLA-DRA, APOL3, HRH1, RP5-903E17.2, SYPL1, GNG12, USP53, LGALS3BP, ENDOD1, SUSD6, RAC1, ARHGAP42, CFI, KRCC1, LGALS8, SMIM14, ZNF736P12Y, FPR3, FAAH2
